# SGK3 (serum/glucocorticoid regulated kinase family member 3)

Organism: Homo sapiens
Source: KEA3, STRING.bind library
Content: physical partners from STRING

Interacting proteins (181):
NEDD4L, FRK, HERC5, CSK, UBR5, EPHA7, UBE3B, MAP3K7, RNASEL, SRC, NTRK3, MALRD1, WWP2, UBE3C, CDC42BPB, EPHA6, EPHA4, MET, ABL2, AXL, MAGI2, WWP1, MST1R, MAMDC4, ASCC1,
FYN, PRKACB, IGF1R, TRIP12, HECTD3, NHERF2, BMPR1B, WWC3, KSR1, GSK3B, ITCH, EPHB6, LYN, JAK2, ALK, ACVR1C, HECW1, TNNI3K, FES, WWC2, TESK1, BLK, TSC22D2, YAP1, CDC42BPA,
PTK7, BMPR1A, ACVR2B, INSR, SMURF1, A1BG-AS1, HERC4, EPHB2, HCK, RIPK4, EPHA10, ACVR1B, MAP3K11, PBK, LRRK2, TYRO3, HECTD1, IKBKE, FGR, ROS1, AMHR2, RAF1, MAP3K20, MAP3K21, MAGI3,
GSK3A, ZAP70, GAS7, PLEKHA5, RIPK2, YES1, AREL1, LRRK1, TSC22D1, IRAK1, PTK6, PKDCC, ARAF, ANKK1, MAGIX, MAP3K10, ROR1, IRAK3, LIMK2, NEDD4, BRAF, BTK, BAG3, PRKACG, ROCK2,
MAP3K9, SMURF2, PRKACA, TEC, NTRK1, MUSK, EPHA5, ERN2, PLEKHA7, HECW2, ROR2, IKBKB, BMX, COPB2, EPHA8, HUWE1, TBK1, NTRK2, PRKCZ, RPS6KC1, CDC42BPG, ERN1, WWC1, AKT2, EPHB1,
ROCK1, CIT, EPHA1, HERC6, UBE3A, EPHA2, EPHA3, SYK, LCK, PRKAA1, IRAK4, BMPR2, EPHB3, TSC22D3, TSC22D4, PDPK1, HERC3, MOS, ACVR2A, HACE1, CHUK, JAK3, PRKAA2, IRAK2, DMPK,
PRKX, ACVR1, RIPK3, FER, ACVRL1, ITK, AKT1, LIMK1, HECTD2, MATK, SRMS, TYK2, KSR2, MLKL, MAGI1, INSRR, DSTYK, ABL1, JAK1, MERTK, AKT3, RIPK1, WWTR1, TXK, TGFBR2,
LTK, EPHB4, TESK2, PRKCI, TGFBR1, PASK
